Transcription factor: ATOH8 (atonal bHLH transcription factor 8)
Species: Homo sapiens
Database: ChEA3 tissue library, all tissues
Content: genes co-expressed with the factor in samples of this tissue

Co-expressed genes (299):
ZCCHC24, EFEMP2, ANTXR1, EPAS1, ZBTB47, LAMB2, SOX8, MXRA8, LIMS2, KANK2, TNS1, ANGPTL2, EHD2, SMAD6, CD81, FBLN2, TIMP2, VASN, TNS2, HEG1, ARHGEF17, RCN3, LRP1, PARVA, HTRA1,
MYL9, CAVIN1, NDST1, LTBP2, SYDE1, MYO1C, JCAD, LOXL1, COPZ2, COL6A2, PCDHGC3, KIF1C, LAMA2, PRRX2, DDR2, PCDHGA12, MXRA7, CD248, SASH1, LAMC1, TPM2, PDGFRB, RPS6KA2, EMILIN1, FBN1,
ADGRA2, MRC2, OLIG1, ITGA7, MYOD1, C1R, PXDC1, GAS6, FSTL1, MTSS2, MMP2, IGFBP6, COL6A1, SCARF2, TAGLN, MRGPRF, PHLDB1, CD151, FBLN5, CLMP, EVC, C1QTNF1, CTIF, MAP4, TSPAN9,
NFIX, PODN, HSPB6, TMEM100, FHL1, PRRX1, ISLR, CYB5R3, CLEC3B, SYNPO, SCARA3, LMO7, TRAM2, SLC12A4, KIF13A, ADAMTS2, CRIM1, TWIST2, TEAD1, FRMD6, PCOLCE2, CCDC80, AFAP1, VEGFC, KIRREL1,
GPC1, WNT5B, ABL1, CAV1, SPARC, FKBP10, COL16A1, NFE2L1, MPRIP, ADAMTSL1, ID3, TNXB, CHST3, ARHGAP31, SORBS3, CDC42BPB, C1QTNF5, MRAS, TMTC1, LAMA4, LGALS1, CKAP4, ELN, SLIT3, CRTAP,
CYTH3, ZC3H7B, GSN, CSPG4, RRAS, SERPINH1, COL12A1, PTPRM, ENG, LOXL2, PCOLCE, HSPB2-C11orf52, NEK7, DAAM2, PXDN, RHOB, LOX, MAP3K6, CYBRD1, ANXA6, CUEDC1, GREM1, BOK, PAMR1, COL5A1,
SNTA1, CSRP1, ID1, DAPK3, GAS1, TRIM8, RAB11FIP5, ADH1B, AQP1, SH3BP4, IGFBP7, SORBS1, B3GNT9, NFATC4, SMTN, TUBB6, ZNF358, TOM1L2, NACC2, LRRC32, CALD1, ADAM33, TSPAN4, LMNA, SSC5D,
ABLIM3, EXT1, NFIC, LZTS2, PHLDA3, PLPP3, SNX33, IGFBP4, FMO2, C1QL1, DES, FN1, AMOTL2, BCAR1, SOD3, HDLBP, IGFBP3, PTPRB, COL6A3, PRELP, SMOC2, LRIG1, SETD7, DKK3, COL1A1,
VWF, MFGE8, FMOD, MAP7D1, CCN1, PCDHGB5, COL1A2, CALCOCO1, ATP2B4, RAPGEF3, VEGFB, CENPB, C1S, SH3PXD2A, PRKACA, ITGBL1, GPIHBP1, ZHX3, MXD4, FSTL3, SELENON, FAM180A, KCNIP3, PTPN21, SLC41A1,
C1orf198, PLAC9, P3H3, PALM2AKAP2, LPAR1, CITED2, LTBP4, FERMT2, RECK, TGFB1I1, MARVELD1, PDZRN3, FOXE1, OLIG2, KLF9, CDK2AP1, H6PD, SMOC1, FHL5, TGFBR2, ITGB5, GLIS2, CHRDL1, CDC42EP4, DLC1,
CLIC4, NBL1, NUCB1, SHD, SRPX, ATN1, CNOT12, ABI3BP, NHERF2, NIBAN2, HSPA12B, NID1, STC2, TAOK2, DAB2IP, ZBTB4, ARHGEF25, FXYD1, DAB2, JPH2, SHISA4, SPTBN1, NNMT, NCOR2, COL4A2,
DENND2B, PCDHGB7, RBM24, AQP7, KCNIP2, B4GALT2, HSPB7, PDLIM7, TPO, HSPB8, SDF4, LAMB1, MFAP4, PLOD1, MYLK, TBX3, IRAG1, GNG12, ADD1, SKI, TPM4, OGDH, FLNC, THY1
